# trib3

Organism: Homo sapiens
Source: Harmonizome dataset GeneRIF Biological Term Annotations
Set type: biological term
Association: gene-biological term associations from literature-supported statements describing functions of genes
Measurement: association by literature curation

tribbles pseudokinase 3. The protein encoded by this gene is a putative protein kinase that is induced by the transcription factor NF-kappaB. The encoded protein is a negative regulator of NF-kappaB and can also sensitize cells to TNF- and TRAIL-induced apoptosis. In addition, this protein can negatively regulate the cell survival serine-threonine kinase AKT1. Differential promoter usage and alternate splicing result in multiple transcript variants. [provided by RefSeq, Jul 2014] (NCBI Entrez Gene Database, 57761)

Genes (5):
RETN ADIPOQ NGF LEPR TRIB3
